PLAGL2 (PLAG1 like zinc finger 2)
Homo sapiens, ChEA3, ARCHS4 co-expression library

Content: the 300 genes whose expression follows the factor's most closely across public RNA-seq samples

Co-expressed genes (300):
TGFB3 HCFC1 POM121 SRCAP PRRC2A ATXN2L SRRM2 PBX2 FBRS PRPF8 SF3A1 SF1 HUWE1 HNRNPUL1 KMT2D CPSF7 LARP1 NUP153 PATL1 ACIN1 RAVER1 CNOT1 ILF3 PPRC1 NFKB2
KMT2B SMG7 SP1 U2AF2 EP300 TET3 FUS CHERP LMNB1 SLC7A1 FOXO1 ELF4 ASXL1 SETD1A POM121C PPP6R1 TCF20 CNOT3 DOT1L BAG6 BAZ2A MDC1 HNRNPL RCC2 SUPT6H
INCENP GATAD2A NUP210 SMCR8 UPF1 NOP9 TICRR ELOCP4 NMTRS-TGA3-1 IGHD1-1 IGHD1-14 IGHD1-20 IGHD1-26 IGHD1-7 IGHD1OR15-1A IGHD1OR15-1B IGHD2-21 IGHD4-11 IGHD4-17 IGHD4-23 IGHD4-4 IGHD4OR15-4A IGHD4OR15-4B IGHD5-12 IGHD5-18
IGHD5-24 IGHD5-5 IGHD5OR15-5A IGHD5OR15-5B IGHD6-13 IGHD6-19 IGHD6-25 IGHD6-6 IGHD7-27 IGHVIII-22-2 TRBD1 TRDD1 TRDD2 TRDD3 TRIM60P10Y IGHD3OR15-3A IGHD3OR15-3B CARM1 TSPY21P KRTAP5-14P TRRAP TACC3 YWHAEP2 ELOCP13 SSRP1
SEC16A MTND3P3 HIRA FURIN ARID1A ATXN1L ZNF646 IGHD2OR15-2A IGHD2OR15-2B TSPY16P PRPF19 KDM5C B4GALT5 CAD DAZAP1 SREBF2 ELOCP9 KDM2A CDY8P HNRNPAB CDK12 SZRD1 GCN1 UBAP2L TCF3
GSPT1 STK35 EIF4G1 TRAF1 PROSER1 REXO1 BRD2 TRIM28 RNF44 MTND3P20 NACC1 KPNB1 HNRNPA3 ANP32A SPEN ANKRD52 LMNB2 NUP188 CDC25A NUP62 PPTC7 SRRT MAML1 NCAPD2 TRIM25
PCBP1 ZNF598 RAB35 SMARCC1 KIFC1 NOLC1 CSK ELOCP10 ELOCP34 NSD2 IGKV2D-36 GGA3 DCAF15 SNRNP200 GTPBP1 TAF4 TAF15 MYBBP1A UBR4 USP7 ERF SRF CHAF1A PCNX3 SMG5
POLR2A MARK2 PABPC1 UBTF CRIPTOP1 ISY1-RAB43 PRR12 HASPIN CDCA5 ZDHHC5 BCOR TRAJ53 GRK2 RAPGEF1 CHD4 NOP14 ZBED2 BRPF3 IGF2BP1 BRK1P2 USP9YP24 ATXN7L3 HNRNPD CSNK1G2 SFPQ
TFDP1 SH3BP1 DNMT1 PIP5K1A TM9SF4 E2F1 RRP1B SBNO2 SERBP1 GLYR1 SMC1A MAZ HDGF MTA2 GSK3A CTDNEP1 KHNYN ADAR ZMIZ2 DDX21 TNIP1 IGHVII-67-1 KDM6B MYBL2 ARHGEF2
HNRNPU WNK1 CLUH IRF4 MYO1G EEF2 ATF4 E2F4 NDOR1 ESPL1 FBRSL1 UBA1 POLE YBX1 UBE2V1P7 UHRF1 MOGS CARMIL2 STRN4 DIAPH1 SMARCD1 PABPC4 TENT4A SF3B3 CREBBP
CAPN15 NEMP1 SYMPK NBEAL2 CHMP4B KHSRP POLR1A CCDC97 ABCC1 RCC1 ZNF865 RBMY2UP CCAR2 XPO6 DHX37 PPP1R18 DDX11 ZNF777 ZBTB39 LSM14B ELOCP17 KLF13 IPO4 PSME3 CBL
ZNF384 PTPN23 VARS1 PCNA SETD1B DNM2 RNF40 PHF8 MIDN RNF19B TRIP12 SEPTIN9 SCAF4 KLF16 LENG8 SAP130 GANAB MKNK2 HDAC7 EIF3C WBP11 TLE3 ZCCHC3 ZC3H18 HNRNPUL2
